Gene list: myeloblastic
Species: Homo sapiens
Database: Harmonizome dataset GeneRIF Biological Term Annotations
Set type: biological term
Association: gene-biological term associations from literature-supported statements describing functions of genes
Measurement: association by literature curation

Genes (27):
XRCC1, DLL1, TNF, RUNX1, PRAME, CDKN2B, TET2, IKZF1, XRCC3, CD38, CBFA2T3, ICOSLG, NRAS, NQO1, LEPR, FLT3, EGR1, ERCC2, CD19, CEBPA, JUND, KMT2A, JAG1, ARID5B, TAP2,
DLL4, NPM1
